GO term: interleukin-18 receptor complex
Species: Rattus norvegicus
Database: Gene Ontology annotations
Description: A protein complex that binds interleukin-18; comprises an alpha and a beta subunit.
Identifier: GO:0045092
Synonyms: IL-18 receptor complex
Parent terms: is a plasma membrane signaling receptor complex
Aspect: cellular component
Evidence codes: IEA electronic annotation; ISO sequence orthology

Genes annotated directly (3):
- Il18rap (interleukin 18 receptor accessory protein): part of, IEA; ISO
- Il18 (interleukin 18): part of, ISO
- Il18r1 (interleukin 18 receptor 1): part of, IEA; ISO
